autosomal dominant nonsyndromic deafness 66
Rattus norvegicus, Rat Genome Database disease ontology annotations

An autosomal dominant nonsyndromic deafness that has material basis in mutation in the CD164 gene on chromosome 6q21.

Identifier: DOID:0110587
Synonyms: autosomal dominant deafness 66; autosomal dominant nonsyndromic hearing loss 66; CD164-RELATED CONDITION; DFNA66
Parent terms: is a autosomal dominant nonsyndromic deafness
Evidence codes: ISO sequence orthology

Genes annotated directly (1):
- Cd164 (CD164 molecule): ISO from OMIM; ISO from ClinVar PMID:24033266
